# PMC5413911-rsob170027supp3.xlsx-Up Regulated Genes-All Significantly Up Regulated Genes Determined By DESeq2 Fold Change Greater Than 1 3 Going Up To An FPKM Of At Least 2

Organism: Homo sapiens
Source: Enrichr library Rummagene signatures
Set type: gene sets mined from supplementary tables of open-access papers
Resource: https://rummagene.com/

Labelled up (1062):
AASS, ABCA1, ABCB9, ABHD15, ABI3BP, ACACA, ACADSB, ACAT2, ACE, ACKR4, ACOX2, ACP3, ACSL3, ACSS1, ACSS3, ACVRL1, ACYP1, ADAM17, ADAM33, ADAM9, ADAMTS7, ADAMTSL1, ADD3, ADGRA2, ADGRL2,
ADORA2B, AGL, AGRN, AHCYL2, AHNAK2, AIG1, ALAD, ALDH1A2, ALDH1L2, ALDH2, ALDH4A1, ALDH6A1, ALDH7A1, ALG1, ALG1L2, AMACR, ANAPC1, ANAPC13, ANGEL2, ANGPTL2, ANK2, ANKRD29, ANLN, ANP32E, ANPEP,
ANXA11, ANXA4, AOX1, APCDD1, APEX1, APH1B, APOBEC3B, APOBEC3D, APOBEC3F, APOBEC3G, APOBEC3H, APOD, APOL1, APOL2, APOL3, APOL4, APOL6, AQP9, AR, ARHGAP11A, ARHGAP6, ARHGEF3, ARL15, ARL2, ARL4C,
ARL6IP1, ARMC9, ARPIN, ARRB1, ASAH1, ASAP3, ASPM, ASS1, ATL1, ATL3, ATP10D, ATP2A3, ATP6V0E2, ATP8B1, ATRX, AURKA, B4GAT1, B9D2, BABAM2, BATF2, BBS9, BCKDHB, BCL9, BCR, BDH1,
BDH2, BLTP1, BLVRA, BMPER, BNC2, BORA, BORCS7, BRCC3, BRMS1L, BST2, BTBD9, BUB1, BUB1B, C1R, C1RL, C1S, C2CD5, CABYR, CALCOCO2, CALHM5, CAMK2G, CAPN1, CAPNS1, CARD10, CARD6,
CARMIL1, CASP1, CASP6, CASP8, CASP9, CAST, CAV1, CAVIN2, CAVIN3, CBR3, CBS, CC2D2A, CCDC15, CCDC152, CCDC18, CCDC25, CCL2, CCN4, CCNB1, CCNB2, CCNF, CCNG1, CCPG1, CD109, CD248,
CD46, CD47, CD82, CD83, CDA, CDC14B, CDC14C, CDC25B, CDC42EP4, CDC7, CDCA2, CDCA3, CDCA8, CDH13, CDK1, CDK15, CDKL1, CDKN1A, CDKN2A, CDKN2D, CDS2, CELF2, CEND1, CENPA, CENPE,
CENPF, CEP112, CEP126, CEP44, CEP55, CEP57, CEP70, CEP97, CES2, CFAP126, CFAP68, CFH, CHP1, CHST11, CIT, CKAP2, CKAP2L, CKAP5, CLCN3, CLDN11, CLIP3, CLU, CMBL, CMKLR2, CMSS1,
CMTM8, CNDP2, CNKSR3, CNNM2, CNR1, COL10A1, COL15A1, COL3A1, COL4A5, COLEC12, COMMD4, COMMD9, COPG2, CORIN, CORO2B, COX14, COX15, CPEB1, CPED1, CPNE3, CPNE8, CPS1, CRABP2, CRAT, CREBL2,
CROT, CRYZ, CTSA, CTSB, CTSK, CTSL, CTSO, CTSS, CTSV, CUEDC1, CYB561A3, CYB5A, CYB5D2, CYFIP2, CYP2R1, CYP2U1, CYP4V2, CYP7B1, DAAM2, DBI, DCLRE1A, DDR2, DDX60, DEPDC1, DEPDC1B,
DGAT2, DGCR6, DGCR6L, DGLUCY, DHCR24, DHCR7, DHRS1, DHRS4, DHRS4L1, DHRS4L2, DHTKD1, DHX40, DIAPH2, DIS3L, DLGAP5, DMAC2L, DMC1, DMKN, DNAJC13, DOCK11, DOCK4, DPF3, DPP4, DPYD, DPYSL2,
DPYSL3, DRC9, DSEL, DTNBP1, DTX3L, DUSP18, DYNC1H1, DYNC2H1, DYNC2LI1, DYRK4, DZIP3, E2F5, EBF1, ECHDC2, ECT2, EDNRA, EEIG1, EFCAB7, EFEMP1, EFNA5, EFNB1, EGFLAM, EHMT2, EIF2AK2, EIF3C,
EIF3CL, EIF4E3, ELP4, ENC1, ENDOD1, ENPP5, ENTPD5, EPB41, EPHA4, EPRS1, EPS8L2, EPSTI1, ERAP1, ERG28, ESCO2, ESPL1, ETV1, ETV5, EVC, EVI2A, EVI2B, EXOC4, EXOC6B, F8, FAABTP,
FABP3, FABP5, FABP5P3, FADS2, FAM111A, FAM13B, FAM171B, FAM217B, FAM229B, FAM50B, FAS, FBLN1, FBXL14, FBXL17, FBXO4, FCRLB, FDXACB1, FDXR, FERMT1, FEZ1, FGGY, FIBIN, FIG4, FJX1, FLOT2,
FLT3LG, FLVCR2, FOCAD, FOS, FRRS1, FST, FYCO1, FZD2, FZR1, G6PC3, GALM, GALNT12, GAMT, GAS2L3, GAS7, GASK1B, GATB, GBA1, GDF11, GGT5, GHR, GLE1, GLI3, GLRB, GLT8D2,
GLUL, GMDS, GMPR, GNPTAB, GOLM1, GOLPH3L, GPD1L, GPD2, GPM6B, GPNMB, GPSM2, GPX1, GSDME, GSTK1, GSTZ1, GTF2H2, GTF2H2C, GTF2H2C_2, GTF2H5, GTF3A, GTSE1, GUCY1B1, GXYLT1, GYPC, H2AX,
H2BC13, H6PD, HACD4, HEG1, HERC6, HEXIM1, HFE, HGF, HIBCH, HINT2, HINT3, HMMR, HNMT, HOXB8, HS2ST1, HSD3B7, HSPA1A, HSPA1B, HSPA4L, HSPB1, HYAL3, HYLS1, IDE, IDH1, IDNK,
IDS, IFI27, IFI27L1, IFI27L2, IFI30, IFI35, IFI44L, IFIT1, IFIT1B, IFIT3, IFITM1, IFITM2, IFITM3, IFT54, IFT74, IFT80, IFT81, IFT88, IGFBP6, IL17RD, IL20RB, IL31RA, IL6ST, IMPACT, INCENP,
INPP4B, INTS3, IPO8, IQGAP3, IQSEC2, IRAK1BP1, IRAK4, ISCU, ITGA1, ITGA4, ITGBL1, ITPK1, ITPKA, ITPR2, KAT2B, KCNIP3, KCNK2, KCTD12, KHDRBS3, KIAA0319L, KIAA0513, KIAA0586, KIAA1143, KIAA1217, KIF11,
KIF14, KIF15, KIF18A, KIF20A, KIF20B, KIF23, KIF2C, KIF4A, KIF4B, KIFC1, KLF12, KNL1, KPNA2, KREMEN1, L2HGDH, LAMA4, LAMA5, LAMB3, LANCL2, LAP3, LBR, LDLR, LDOC1, LGALS3, LGALS3BP,
LGALS9, LGALS9B, LGALS9C, LHFPL6, LIFR, LIN7A, LIPA, LIPE, LIX1L, LMLN, LMNA, LMNB1, LMO4, LNX1, LOXL4, LPCAT3, LPIN1, LRBA, LRCH2, LRIG1, LRIG3, LRRC20, LRRC8B, LSS, LTA4H,
LTBP1, LUM, LY6E, LYNX1, LYNX1-SLURP2, LYRM7, MACF1, MAN1A1, MAOA, MAP9, MAPK11, MAPK8IP1, MAPKAPK3, MAPKBP1, MAPRE2, MARCKS, MAST4, MBLAC2, MBP, MCC, MCCC1, MCFD2, MCUB, MDK, MEGF8,
MEIS1, MEIS2, MELK, MEPCE, METTL25, METTL4, METTL8, MFAP2, MFAP4, MGME1, MGST2, MID1, MIMS2, MINDY1, MINDY2, MIPEP, MIS18BP1, MKI67, MLH1, MMAB, MMACHC, MME, MMP1, MMP16, MMP17,
MND1, MNDA, MNS1, MOCOS, MORN2, MOXD1, MPC1, MPHOSPH9, MR1, MRE11, MRGPRF, MSI2, MSL3, MSRB1, MSX2, MTHFD1, MTMR4, MVK, MVP, MX1, MX2, MXD3, MXD4, MYLK, MYO18A,
NAA38, NAGPA, NAPEPLD, NBN, NCAPD2, NCAPG, NCAPH, NCSTN, NDC1, NDC80, NDE1, NDN, NDP, NDRG3, NEFH, NEFM, NEGR1, NEK2, NFIB, NFIX, NFS1, NHLRC3, NIBAN1, NIN, NIPSNAP1,
NME3, NMI, NNMT, NNT, NOVA1, NREP, NRP1, NRROS, NT5DC1, NTN4, NTPCR, NTSR1, NUBPL, NUCKS1, NUDT16, NUDT7, NUDT8, NUF2, NUSAP1, NXPE3, OAS1, OAS2, OAS3, OASL, OIP5,
OLFM1, OLFML2A, OLFML2B, OLFML3, OMA1, ORAI3, OSBP2, OSBPL3, OXCT1, PAFAH1B3, PALM2AKAP2, PAMR1, PAPPA, PARP1, PARP10, PARP12, PARP14, PARP4, PARP9, PAX9, PBK, PBX1, PBXIP1, PC, PCBD1,
PCBD2, PCBP3, PCDH9, PCDHGA12, PCDHGB5, PCDHGC3, PCK2, PCLAF, PCMTD2, PCOLCE, PCYT2, PDCD4, PDE4DIP, PDE7B, PDGFRA, PDGFRB, PDSS2, PEG10, PEX1, PEX11B, PGAP2, PGF, PGPEP1, PGS1, PHF14,
PIERCE1, PIF1, PIMREG, PIP4K2B, PKD2, PKN1, PLA2G12A, PLAAT3, PLAC9, PLAU, PLBD2, PLCXD3, PLEKHA5, PLEKHA8, PLEKHA8P1, PLEKHG4, PLEKHH3, PLK1, PLPP3, PLPP6, PLSCR1, PMVK, PNMA8A, PNPLA3, PNPO,
POC1A, POFUT3, POGLUT1, POGLUT3, POLA1, POLR3H, POMGNT2, POMK, POU2F2, PPARG, PPFIBP2, PPP2R3A, PRC1, PRCP, PRDX5, PRIMPOL, PRKAR2B, PRKG1, PRKG2, PROS1, PRR19, PRSS23, PRUNE1, PSAT1, PSD3,
PSMB8, PSMB9, PSME1, PSME2, PSPH, PSRC1, PSTPIP2, PTGFR, PTN, PTPN13, PTPRG, PTX3, PUDP, PUS7L, PYCARD, PYGL, PYHIN1, QPRT, QTMAN, RAB27A, RAB30, RAB38, RAB7B, RACGAP1, RAD51B,
RAD51C, RASD1, RASGRP3, RASL11A, RASSF3, RAVER2, RBBP9, RBFOX2, RBM3, RBM43, RCAN2, RDH5, RECK, RETSAT, RFTN2, RFX5, RGL1, RGS2, RGS4, RHNO1, RIGI, RILPL2, RIN3, RMDN1, RMI2,
RNASET2, RNF13, RNF141, RNF157, RNF20, RNF213, RNLS, ROBO1, ROR1, ROR2, RPS6KA2, RRAD, RRM2B, RSRC1, RTP4, RUMY1, RUMY2, RUMY3, RUMY4, S100A16, S100A3, S100A4, S100A6, SACK1D, SAMD9L,
SAMHD1, SAP30L, SAPCD2, SARAF, SAV1, SBSN, SCD, SCRN3, SDC1, SDCCAG8, SDSL, SEC11C, SECTM1, SELENBP1, SELENOP, SEMA3A, SEMA5A, SERGEF, SESN1, SGCD, SGMS2, SGO2, SGSH, SH3BGRL, SH3D19,
SH3RF3, SHISA5, SHMT1, SHPK, SHTN1, SIAE, SIX1, SKAP2, SLC15A3, SLC16A4, SLC16A7, SLC18B1, SLC1A4, SLC25A12, SLC25A23, SLC30A1, SLC35A5, SLC35E2A, SLC35E2B, SLC35E3, SLC38A1, SLC39A11, SLC43A3, SLC66A3, SLC67A1,
SLC9A7, SLC9A9, SLCO3A1, SLIT2, SLIT3, SMC2, SMIM10L1, SMIM29, SNN, SNPH, SNTB1, SNTB2, SNX21, SNX29, SNX29P2, SOD2, SOX12, SPA17, SPACA9, SPAST, SPATA18, SPATA6, SPC25, SPHK2, SPR,
SPRED2, SPTBN1, SQOR, SRBD1, SRD5A3, SREBF1, SRGN, SRSF8, STAMBPL1, STARD5, STAT1, STAT2, STAU2, STIL, STING1, STMN1, STN1, STRADB, STRIP2, STXBP4, SUGCT, SULT1B1, SUMF1, SUOX, SV2A,
SVEP1, SVIL, SVIP, SYNE3, SYNGR1, SYT11, SYT7, SYTL2, TAF6L, TAF9B, TAGLN2, TAP1, TBC1D5, TBC1D8, TBCK, TBX18, TCAIM, TCEA2, TCEANC2, TCF4, TCN2, TCTN3, TEC, TENM3, TFDP2,
TGFBR2, TGFBR3, THBS2, THBS3, THEM4, THNSL1, THSD1, THSD4, TIMP4, TK2, TKFC, TLDC2, TLN2, TLR4, TM7SF3, TMCC3, TMEFF2, TMEM109, TMEM119, TMEM135, TMEM140, TMEM14A, TMEM171, TMEM218, TMEM245,
TMEM255B, TMEM35A, TMEM51, TMEM53, TMEM80, TMEM97, TMOD2, TMPO, TMSB4X, TNFRSF10A, TNFRSF10B, TNFRSF10C, TNFRSF10D, TNFRSF19, TNFRSF21, TNFSF12, TNFSF12-TNFSF13, TNFSF4, TNS3, TOM1L1, TOP2A, TP53, TP53I11, TPK1, TPMT,
TPX2, TRAF3IP2, TRAPPC2L, TRAPPC9, TRIM2, TRIM35, TRIM47, TRIM59, TRIM6, TRIOBP, TSPAN14, TTC13, TTC28, TTC39B, TTK, TTLL1, TTYH3, TUBA1A, TWIST1, TXN2, TYMP, TYMS, UACA, UBA7, UBE2C,
UBE2L6, UBFD1, UBXN11, UBXN2B, ULBP1, ULBP2, ULBP3, UNC13B, UQCC1, USP53, VAMP5, VANGL1, VAT1, VCAN, VEPH1, VIT, VMA22, VPS13B, VPS41, VSIR, WARS1, WDR7, WIF1, WNT16, XAF1,
XKR8, ZBTB47, ZC4H2, ZCCHC24, ZFP36L2, ZHX1, ZHX3, ZMYND8, ZNF219, ZNF318, ZNF362, ZNF521

Study: PMC5413911
